Organism: Bos taurus
Source: Gene Ontology annotations
Aspect: molecular function
Evidence codes: IBA biological aspect of ancestor; IDA direct assay; IEA electronic annotation; ISS sequence or structural similarity

Genes annotated directly (1):
- HPGD: enables, IDA PMID:16514200; IEA; ISS; IBA

GO term: 15-hydroxyprostaglandin dehydrogenase (NAD+) activity
Catalysis of the reaction: (5Z,13E)-(15S)-11-alpha,15-dihydroxy-9-oxoprost-13-enoate + NAD+ = (5Z,13E)-11-alpha-hydroxy-9,15-dioxoprost-13-enoate + NADH + H+.
Identifier: GO:0016404
Parent terms: is a oxidoreductase activity, acting on the CH-OH group of donors, NAD or NADP as acceptor
